GO term: hyaloid vascular plexus regression
Species: Gallus gallus
Database: Gene Ontology annotations
Description: The developmental process in which the hyaloid vascular plexus is destroyed as a part of its normal progression.
Identifier: GO:1990384
Parent terms: is a anatomical structure regression; part of camera-type eye development
Aspect: biological process
Evidence codes: IEA electronic annotation

Genes annotated directly: involved in, IEA (4):
- DRD2 (dopamine receptor D2)
- OPN4 (opsin 4)
- OPN5 (opsin 5)
- TH (tyrosine hydroxylase)
